Organism: Nakaseomyces glabratus CBS 138
Source: Gene Ontology annotations
Aspect: biological process
Evidence codes: IEA electronic annotation

Genes annotated directly: acts upstream of or within, IEA (7):
CAGL0K07117g, CAGL0C04499g, ASC1, CAGL0I05038g, CAGL0J03256g, CAGL0A04301g, CAGL0C05423g

GO term: negative regulation of p38MAPK cascade
Any process that stops, prevents or reduces the frequency, rate or extent of p38MAPK cascade.
Identifier: GO:1903753
Synonyms: down regulation of p38 cascade; down regulation of p38 MAPK cascade; down regulation of p38MAPK cascade; down-regulation of p38 cascade; down-regulation of p38 MAPK cascade; down-regulation of p38MAPK cascade
Parent terms: is a negative regulation of MAPK cascade; is a regulation of p38MAPK cascade
Regulates: negatively regulates p38MAPK cascade
